EIF4G2
Homo sapiens, miEAA, miRTarBase mature

microRNAs (59):
- hsa-let-7a-5p
- hsa-let-7b-5p
- hsa-let-7c-5p
- hsa-let-7d-5p
- hsa-let-7e-5p
- hsa-let-7f-5p
- hsa-let-7g-5p
- hsa-let-7i-5p
- hsa-miR-101-3p
- hsa-miR-106a-5p
- hsa-miR-106b-5p
- hsa-miR-1229-3p
- hsa-miR-151a-5p
- hsa-miR-155-5p
- hsa-miR-17-5p
- hsa-miR-186-5p
- hsa-miR-194-5p
- hsa-miR-196a-3p
- hsa-miR-20a-5p
- hsa-miR-20b-5p
- hsa-miR-25-3p
- hsa-miR-26a-5p
- hsa-miR-26b-5p
- hsa-miR-28-3p
- hsa-miR-3161
- hsa-miR-331-3p
- hsa-miR-3658
- hsa-miR-3686
- hsa-miR-3927-3p
- hsa-miR-411-5p
- hsa-miR-421
- hsa-miR-424-5p
- hsa-miR-4275
- hsa-miR-4438
- hsa-miR-4445-3p
- hsa-miR-4458
- hsa-miR-4500
- hsa-miR-4650-3p
- hsa-miR-4652-3p
- hsa-miR-4668-3p
- hsa-miR-4742-5p
- hsa-miR-4743-3p
- hsa-miR-484
- hsa-miR-519d-3p
- hsa-miR-520g-5p
- hsa-miR-548al
- hsa-miR-562
- hsa-miR-5680
- hsa-miR-582-5p
- hsa-miR-585-5p
- hsa-miR-599
- hsa-miR-6504-3p
- hsa-miR-6507-5p
- hsa-miR-6831-5p
- hsa-miR-7151-3p
- hsa-miR-885-5p
- hsa-miR-92a-3p
- hsa-miR-93-5p
- hsa-miR-98-5p
